# ZNF449 (zinc finger protein 449) (part 2 of 3)

Organism: Homo sapiens
Source: GTRD 20.06
Method: at least one ChIP-seq meta-cluster of the factor in the promoter, -1000 to +100 bp from the transcription start site

Bound genes, continued:
ENSG00000238188, ENSG00000238199, ENSG00000238221, ENSG00000238249, ENSG00000238254, ENSG00000239256, ENSG00000239453, ENSG00000239500, ENSG00000239539, ENSG00000239911, ENSG00000239912, ENSG00000240036, ENSG00000240244, ENSG00000240459, ENSG00000240524, ENSG00000240761, ENSG00000240974, ENSG00000240995, ENSG00000241067, ENSG00000241334, ENSG00000241456, ENSG00000241556, ENSG00000242041, ENSG00000242209, ENSG00000242337,
ENSG00000242598, ENSG00000242759, ENSG00000242797, ENSG00000243007, ENSG00000243167, ENSG00000243243, ENSG00000243620, ENSG00000243766, ENSG00000244088, ENSG00000244153, ENSG00000244158, ENSG00000244301, ENSG00000244346, ENSG00000244361, ENSG00000244471, ENSG00000244513, ENSG00000244560, ENSG00000244573, ENSG00000244604, ENSG00000245694, ENSG00000245750, ENSG00000245958, ENSG00000246250, ENSG00000246334, ENSG00000246627,
ENSG00000248121, ENSG00000248347, ENSG00000248374, ENSG00000248426, ENSG00000248539, ENSG00000248587, ENSG00000248884, ENSG00000248909, ENSG00000249057, ENSG00000249237, ENSG00000249305, ENSG00000249338, ENSG00000249572, ENSG00000249590, ENSG00000249673, ENSG00000249738, ENSG00000249806, ENSG00000249924, ENSG00000249965, ENSG00000249967, ENSG00000250025, ENSG00000250156, ENSG00000250222, ENSG00000250264, ENSG00000250299,
ENSG00000250306, ENSG00000250343, ENSG00000250432, ENSG00000250458, ENSG00000250496, ENSG00000250568, ENSG00000250770, ENSG00000250771, ENSG00000250885, ENSG00000250984, ENSG00000251015, ENSG00000251396, ENSG00000251436, ENSG00000251450, ENSG00000251484, ENSG00000251537, ENSG00000251635, ENSG00000251954, ENSG00000252238, ENSG00000252409, ENSG00000253227, ENSG00000253288, ENSG00000253401, ENSG00000253465, ENSG00000253477,
ENSG00000253552, ENSG00000253582, ENSG00000253667, ENSG00000253755, ENSG00000253817, ENSG00000253822, ENSG00000253875, ENSG00000253907, ENSG00000254027, ENSG00000254061, ENSG00000254086, ENSG00000254140, ENSG00000254213, ENSG00000254331, ENSG00000254424, ENSG00000254442, ENSG00000254450, ENSG00000254453, ENSG00000254635, ENSG00000254678, ENSG00000254762, ENSG00000254786, ENSG00000254860, ENSG00000254892, ENSG00000254929,
ENSG00000255059, ENSG00000255144, ENSG00000255207, ENSG00000255358, ENSG00000255365, ENSG00000255448, ENSG00000255568, ENSG00000255575, ENSG00000255966, ENSG00000256098, ENSG00000256100, ENSG00000256271, ENSG00000256417, ENSG00000256500, ENSG00000256615, ENSG00000256704, ENSG00000256950, ENSG00000256972, ENSG00000257135, ENSG00000257155, ENSG00000257252, ENSG00000257275, ENSG00000257327, ENSG00000257376, ENSG00000257389,
ENSG00000257464, ENSG00000257580, ENSG00000257664, ENSG00000257800, ENSG00000257839, ENSG00000257848, ENSG00000257885, ENSG00000257921, ENSG00000258017, ENSG00000258072, ENSG00000258082, ENSG00000258168, ENSG00000258173, ENSG00000258244, ENSG00000258256, ENSG00000258282, ENSG00000258284, ENSG00000258311, ENSG00000258325, ENSG00000258445, ENSG00000258666, ENSG00000258744, ENSG00000258924, ENSG00000258999, ENSG00000259059,
ENSG00000259171, ENSG00000259201, ENSG00000259286, ENSG00000259316, ENSG00000259467, ENSG00000259474, ENSG00000259532, ENSG00000259572, ENSG00000259619, ENSG00000259621, ENSG00000259641, ENSG00000259691, ENSG00000259712, ENSG00000259843, ENSG00000259943, ENSG00000260000, ENSG00000260057, ENSG00000260109, ENSG00000260173, ENSG00000260235, ENSG00000260395, ENSG00000260576, ENSG00000260778, ENSG00000261278, ENSG00000261439,
ENSG00000261448, ENSG00000261575, ENSG00000261612, ENSG00000261714, ENSG00000261811, ENSG00000262001, ENSG00000262235, ENSG00000262481, ENSG00000262587, ENSG00000262636, ENSG00000262772, ENSG00000262801, ENSG00000262879, ENSG00000262990, ENSG00000263020, ENSG00000263293, ENSG00000263884, ENSG00000263917, ENSG00000263963, ENSG00000264914, ENSG00000264920, ENSG00000264971, ENSG00000265262, ENSG00000265451, ENSG00000265453,
ENSG00000265863, ENSG00000266188, ENSG00000266236, ENSG00000266270, ENSG00000266988, ENSG00000267173, ENSG00000267194, ENSG00000267282, ENSG00000267325, ENSG00000267355, ENSG00000267395, ENSG00000267408, ENSG00000267422, ENSG00000267552, ENSG00000267591, ENSG00000267592, ENSG00000267604, ENSG00000267611, ENSG00000267678, ENSG00000267712, ENSG00000267733, ENSG00000267779, ENSG00000267799, ENSG00000267952, ENSG00000268279,
ENSG00000268400, ENSG00000268750, ENSG00000268790, ENSG00000269026, ENSG00000269403, ENSG00000269460, ENSG00000269533, ENSG00000269552, ENSG00000269961, ENSG00000269978, ENSG00000270090, ENSG00000270192, ENSG00000270336, ENSG00000270422, ENSG00000270504, ENSG00000270620, ENSG00000270719, ENSG00000270802, ENSG00000270876, ENSG00000270957, ENSG00000271029, ENSG00000271099, ENSG00000271119, ENSG00000271138, ENSG00000271215,
ENSG00000271455, ENSG00000271511, ENSG00000271693, ENSG00000271888, ENSG00000271890, ENSG00000272663, ENSG00000272721, ENSG00000272752, ENSG00000273025, ENSG00000273046, ENSG00000273129, ENSG00000273217, ENSG00000273269, ENSG00000273360, ENSG00000273536, ENSG00000273621, ENSG00000273677, ENSG00000273784, ENSG00000273933, ENSG00000273942, ENSG00000273998, ENSG00000274086, ENSG00000274230, ENSG00000274322, ENSG00000274430,
ENSG00000274655, ENSG00000274922, ENSG00000275038, ENSG00000275198, ENSG00000275400, ENSG00000275609, ENSG00000275613, ENSG00000275906, ENSG00000275919, ENSG00000275939, ENSG00000276015, ENSG00000276058, ENSG00000276413, ENSG00000276784, ENSG00000276958, ENSG00000277035, ENSG00000277081, ENSG00000277397, ENSG00000277577, ENSG00000277583, ENSG00000277670, ENSG00000277748, ENSG00000278144, ENSG00000278324, ENSG00000278526,
ENSG00000278822, ENSG00000278866, ENSG00000278886, ENSG00000278917, ENSG00000278934, ENSG00000279036, ENSG00000279040, ENSG00000279043, ENSG00000279084, ENSG00000279108, ENSG00000279128, ENSG00000279171, ENSG00000279179, ENSG00000279189, ENSG00000279207, ENSG00000279227, ENSG00000279288, ENSG00000279370, ENSG00000279394, ENSG00000279422, ENSG00000279452, ENSG00000279531, ENSG00000279532, ENSG00000279534, ENSG00000279569,
ENSG00000279584, ENSG00000279591, ENSG00000279717, ENSG00000279743, ENSG00000279778, ENSG00000279798, ENSG00000279827, ENSG00000279872, ENSG00000279994, ENSG00000280027, ENSG00000280040, ENSG00000280048, ENSG00000280106, ENSG00000280128, ENSG00000280129, ENSG00000280134, ENSG00000280137, ENSG00000280238, ENSG00000280338, ENSG00000280356, ENSG00000280406, ENSG00000280414, ENSG00000280453, ENSG00000280530, ENSG00000280554,
ENSG00000280607, ENSG00000280734, ENSG00000280890, ENSG00000281657, ENSG00000282527, ENSG00000282827, ENSG00000282889, ENSG00000283143, ENSG00000283189, ENSG00000283266, ENSG00000283352, ENSG00000283381, ENSG00000283445, ENSG00000283525, ENTPD1, ENTREP1, ENY2, EOGT, EP400, EPB41L2, EPC1, EPCAM, EPCIP-AS1, EPG5, EPHA4,
EPHB4, EPHB6, EPHX4, EPM2A, EPS15, EPS15-AS1, EPS8, EPS8L2, ERAP1, ERAP2, ERBB2, ERBIN, ERCC1, ERCC6, ERCC6L2, ERG, ERGIC2, ERI2, ERI3-IT1, ERICH3, ERICH6, ERLIN1, ERLIN2, ERMAP, ERMP1,
ERO1B, ERVFRD-1, ERVH48-1, ESCO1, ESCO2, ESM1, ESR1, ESR2, ESRP2, ETFA, ETFRF1, ETFRF1P1, ETHE1, ETNPPL, EVI2B, EVI5, EVL, EXD1, EXD2, EXO1, EXOC4, EXTL3-AS1, EYA1, EZH1, EZR,
EZR-AS1, F13A1, F13B, F8, FAAH, FAAP100, FAAP20, FABP3, FABP7, FADS2, FADS3, FAF1, FAM107A, FAM117B, FAM120A, FAM120AOS, FAM135A, FAM13A, FAM13C, FAM151B, FAM151B-DT, FAM167A, FAM168A, FAM174A, FAM174B,
FAM180A, FAM185A, FAM193A, FAM20A, FAM20B, FAM219A, FAM219B, FAM227B, FAM234B, FAM237A, FAM241A, FAM41C, FAM87B, FAM91A1, FAN1, FANCA, FANCG, FANCM, FARP2, FASTK, FASTKD1, FAT1, FAXDC2, FBLN7, FBN1,
FBN1-DT, FBN3, FBXL12, FBXL16, FBXL5, FBXO10, FBXO15, FBXO16, FBXO17, FBXO22, FBXO27, FBXO33, FBXO46, FBXO5, FBXO7, FBXO9, FBXW5, FBXW8, FCRL4, FDFT1, FEM1B, FEM1C, FERRY3, FEZ2, FFAR2,
FGD4, FGD5-AS1, FGD6, FGF1, FGF13, FGF18, FGF9, FGFBP3, FGFR3P4, FHAD1, FHAD1-AS1, FHIP2B, FHL1, FHL1P1, FIBIN, FIS1, FKBP1A, FKBP3, FKRP, FLI1, FLII, FLJ13224, FLNB, FLOT2, FLT3,
FLYWCH2, FMC1, FMC1-LUC7L2, FMN2, FMR1, FN1, FNBP4, FNIP1, FNIP2, FNTB, FO704657.1, FOLR2, FOXA1, FOXL1, FOXN3, FOXP1, FOXP2, FOXP3, FPGT, FPGT-TNNI3K, FRA10AC1, FRG1, FRG1-DT, FRG2KP, FRMD4B,
FRMD5, FRMPD1, FRRS1, FSAF1, FSCB, FSD1L, FSD2, FTCDNL1, FTH1P22, FTH1P25, FTL, FUBP1, FUNDC2, FUT8, FUZ, FXR2, FXYD6, FXYD6-FXYD2, FYB1, FYB2, FYN, FZD4-DT, FZD6, FZD8, G3BP1,
G6PD, GAB3, GABBR1, GABPA, GABRR2, GAD1, GALK1, GALK2, GALNT10, GALNT18-AS1, GALNTL5, GAP43, GAPDH, GAPDHP52, GAPVD1, GARIN2, GARRE1, GAS2L1, GAS7, GATA6, GATA6-AS1, GATAD1, GATAD2A, GATAD2B, GATM,
GBA1, GBP1P1, GCFC2, GCN1, GCNA, GCNT1, GCNT2, GCNT3, GDAP2, GDE1, GDI1, GDNF, GEM, GET1, GFAP, GFM2, GFOD3P, GFRA2, GGA3, GID4, GIGYF2, GINS2, GINS3, GJC1, GJE1,
GLCCI1, GLI1, GLI3, GLMN, GLMP, GLO1, GLS2, GLT8D1, GLUD2, GLUL, GLYATL1, GLYCTK, GMDS, GMEB2, GMNC, GMNN, GMPPA, GNA13, GNA14, GNAI2, GNAS, GNB2, GNG11, GNG2, GNG4,
GNL2, GNPDA2, GNPTAB, GNS, GOLGA5, GOLGB1, GOLIM4, GOLPH3L, GORAB, GOT2, GOT2P6, GPAM, GPANK1, GPBP1L1, GPC2, GPN3, GPNMB, GPR137C, GPR152, GPR158, GPR161, GPR174, GPR39, GPR52, GPR75,
GPR75-ASB3, GPRC5C, GPRIN2, GRAMD1A, GRB7, GREB1L, GREB1L-AS1, GRIA1, GRID1-AS2, GRIK3, GRIN2B, GRIP1, GRK4, GRK6, GRM3, GRM4, GRM7-AS1, GRM8, GRPEL2, GRSF1, GSE1, GSKIP, GSPT1, GSS, GSTCD,
GSTK1, GSTM2, GSTO1, GTF2B, GTF2H1, GTF2H3, GTF2H5, GTF2I, GTF2IP12, GTF2IP4, GTPBP2, GUCA1A, GUCY2C, GULP1, GUSB, GUSBP1, GYG1, H1-2, H2AC11, H2AC14, H2AC20, H2BC12, H2BC14, H2BC26, H3-3A,
H3C11, H3C12, H3P25, H4C13, H4C16, H4C5, H4C8, HACD3, HACD4, HACE1, HADHA, HAGHL, HAR1B, HARBI1, HARS2, HAS3, HAUS4, HAUS5, HAUS5-DT, HAUS6, HBS1L, HBZ, HCFC1R1, HCFC2, HCG15,
HCG18, HCG20, HCRTR2, HDAC2, HDAC6, HDAC9, HDGF, HDGFL2, HDGFL3, HDHD3, HDLBP, HEATR1, HECTD1, HECTD4, HELB, HEMK2, HERC4, HERC5, HES6, HES7, HEXB, HEXD, HEXIM1, HEY1, HEY2-AS1,
HFM1, HGS, HHIP, HHIPL2, HIF1A, HIF1A-AS3, HIGD2B, HIP1, HIRA, HK1, HLA-DMB, HLA-DOB, HLA-DPB2, HLA-E, HLCS, HMBOX1, HMG20A, HMGA2, HMGB1, HMGB1P7, HMGB3P10, HMGB3P29, HMGCR, HMGCS1, HMGN1P6,
HMGN2, HMGN4, HMOX1, HMOX2, HNF4A-AS1, HNRNPA1, HNRNPA3P5, HNRNPF, HNRNPH1, HNRNPL, HNRNPLL, HNRNPUL1, HNRNPUL2, HOGA1, HOMER1, HOMEZ, HOOK1, HORMAD2, HOXA-AS3, HOXA1, HOXA10-AS, HOXA10-HOXA9, HOXA7, HOXA9, HOXB-AS1,
HOXB2, HOXB3, HOXB5, HOXB9, HOXC13-AS, HOXC4, HOXC5, HOXC6, HPGD, HPR, HPS6, HPSE2, HRAS, HRH1, HS1BP3, HS3ST4, HS6ST1, HS6ST2, HSBP1, HSD11B2, HSD17B1-AS1, HSD17B11, HSD17B2, HSD17B4, HSD3B2,
HSD3B7, HSF2BP, HSFY1P1, HSPA14, HSPA6, HSPA8P13, HSPB9, HSPE1P27, HSPG2, HSPH1, HTATIP2, HTATSF1, HTR2B, HUWE1, HYCC1, IAH1, IBTK, ICA1L, ICAM5, ICE2, ID2, ID2-AS1, ID4, IDE, IDH3G,
IDI1, IDNK, IDO2, IER3, IFFO1, IFFO2, IFI6, IFIH1, IFIT5, IFNAR2, IFNAR2-IL10RB, IFNLR1, IFRD1, IFT20, IFT22, IFT27, IFT38, IFT80, IFT88, IGDCC3, IGF2R, IGFBP3, IGHV3-48, IGHV3-76, IGKV1-6,
IGLV3-21, IGSF3, IGSF5, IGSF8, IGSF9B, IKBKB, IKBKB-DT, IKZF2, IL11, IL12A-AS1, IL17B, IL17RD, IL36G, IL38, IL5, IL6ST, ILDR2, ILF2, ILF2P1, ILRUN, IMMT, IMP3, IMPDH2, INF2, ING1,
INHBE, INPP5K, INSC, INSR, INTS11, INTS12, INTS13, INTS14, INTS15, INTS5, INTS7, INTS8, INTS9, IPO13, IPO8, IPO9, IPO9-AS1, IQCF4P, IQCH-AS1, IQGAP1, IQGAP2, IQSEC1, IQSEC2, IRAG1-AS1, IRAG2,
IRAK1BP1, IREB2, IRF1, IRF2BP2, IRF9, IRGC, IRGQ, IRX6, ISG15, ISLR2, ISOC2, IST1, ISYNA1, ITFG1, ITFG2-AS1, ITGA11, ITGA3, ITGA5, ITGA7, ITGAL, ITGB1BP1, ITGB3BP, ITGB4, ITGB5, ITGBL1,
ITPKC, ITPR3, ITPRIP, ITSN1, IVNS1ABP, JADE3, JAK1, JAK2, JAKMIP2, JAM2, JARID2, JMJD1C, JMJD4, JMJD6, JOSD2, JPX, JRK, KALRN, KANK1, KANK2, KANK3, KANSL1, KANSL2, KANSL3, KAT2A,
KATNBL1, KAZALD1, KBTBD3, KCNA2, KCNB1, KCNC3, KCND3-IT1, KCNE2, KCNH3, KCNH7-AS1, KCNIP1, KCNIP1-AS1, KCNJ15, KCNJ8, KCNK1, KCNMA1, KCNMA1-AS1, KCNMB1, KCNMB4, KCNN1, KCNN2, KCNQ2, KCTD10, KCTD11, KCTD15,
KCTD16, KCTD18, KCTD2, KCTD3, KDELR3, KDM3A, KDM5A, KDM5B, KDM5C, KDM6A, KDM7A, KEAP1, KHDC1, KHDRBS2-OT1, KHNYN, KIAA1217, KIAA1328, KICS2, KIF14, KIF16B, KIF17, KIF1B, KIF20B, KIF23, KIF24,
KIF3A, KIF5B, KIF9, KIFBP, KIZ, KLF11, KLF16, KLF3, KLF7, KLHDC2, KLHDC3, KLHDC9, KLHL13, KLHL20, KLHL28, KLHL32, KLHL41, KLHL6, KLHL7, KLHL8, KLK5, KLKB1, KLRC1, KLRK1-AS1, KMT2E,
KNDC1, KNL1, KNOP1, KPNA1, KPNA3, KPNA5, KPNB1, KPNB1-DT, KRT18, KRT18P31, KRT19P3, KRT36, KRT8, KRT83, KRT86, KRT8P37, KRTAP1-3, KRTAP13-4, KRTAP3-3, KRTAP6-3, KRTAP9-3, KRTAP9-4, KRTAP9-8, KSR1, KSR2,
KTN1, KYAT3, L3MBTL3, LAD1, LAMB1, LAMB2, LAMC2, LAMP1, LAPTM4A, LARP4, LARP4B, LARP6, LARS1, LASP1, LBHD1, LBR, LCA5L, LCE3D, LCE3E, LCMT1, LCOR, LCORL, LCT, LDLR, LEF1,
LEKR1, LEMD1, LEMD2, LETM1, LETMD1, LGALS1, LGALS13, LGALS3BP, LGALS4, LGALS7B, LGI4, LGR4, LGR5, LHFPL5, LIFR, LIMA1, LIN28B, LIN37, LIN52, LIN54, LINC00114, LINC00251, LINC00293, LINC00324, LINC00326,
LINC00347, LINC00396, LINC00415, LINC00426, LINC00466, LINC00472, LINC00479, LINC00515, LINC00520, LINC00602, LINC00639, LINC00665, LINC00680, LINC00682, LINC00856, LINC00868, LINC00906, LINC00919, LINC00928, LINC01012, LINC01072, LINC01089, LINC01115, LINC01145, LINC01153,
LINC01159, LINC01192, LINC01206, LINC01227, LINC01229, LINC01275, LINC01281, LINC01285, LINC01305, LINC01359, LINC01361, LINC01409, LINC01411, LINC01432, LINC01470, LINC01480, LINC01508, LINC01511, LINC01535, LINC01554, LINC01562, LINC01569, LINC01619, LINC01637, LINC01676,
LINC01687, LINC01694, LINC01695, LINC01703, LINC01767, LINC01777, LINC01778, LINC01779, LINC01845, LINC01892, LINC01895, LINC01933, LINC01962, LINC02028, LINC02033, LINC02052, LINC02093, LINC02107, LINC02111, LINC02112, LINC02166, LINC02210, LINC02213, LINC02244, LINC02268,
LINC02272, LINC02292, LINC02299, LINC02431, LINC02436, LINC02470, LINC02516, LINC02535, LINC02607, LINC02608, LINC02644, LINC02652, LINC02709, LINC02761, LINC02777, LINC02843, LINC02855, LINC02882, LINC02901, LINC02912, LINC02930, LINC02931, LINC02987, LINC03146, LIPM,
LIPN, LITAF, LLGL1, LLGL2, LMAN2, LMBRD1, LMF1, LMF2, LMNA, LMNB1, LMNB1-DT, LMNB2, LMNTD2-AS1, LMO7, LNC-LBCS, LNCATV, LNPEP, LNX1, LOC100128993, LOC100129422, LOC100129589, LOC100130268, LOC100130612, LOC100130714, LOC100132524,
LOC100133102, LOC100287840, LOC100289206, LOC100419812, LOC100419830, LOC100419928, LOC100420211, LOC100420642, LOC100420839, LOC100421028, LOC100421308, LOC100421901, LOC100422317, LOC100506929, LOC100507053, LOC100533727, LOC101060035, LOC101926964, LOC101927018, LOC101927143, LOC101927253, LOC101927434, LOC101927908, LOC101928254, LOC101928565,
LOC101928596, LOC102723305, LOC102723838, LOC103344931, LOC105369147, LOC105370024, LOC105370185, LOC105370473, LOC105370532, LOC105370906, LOC105370921, LOC105370997, LOC105371296, LOC105372132, LOC105372430, LOC105372705, LOC105372710, LOC105372753, LOC105374971, LOC105374989, LOC105378482, LOC107984098, LOC107984948, LOC107985126, LOC122394732,
LOC124900200, LOC124900203, LOC124900207, LOC124900221, LOC124900275, LOC124900321, LOC124900323, LOC124900345, LOC124900396, LOC124900430, LOC124900476, LOC124900500, LOC124900516, LOC124901051, LOC124901582, LOC124902045, LOC124902108, LOC124902827, LOC124902847, LOC124902940, LOC124903233, LOC124904546, LOC124904669, LOC124904687, LOC124904695,
LOC124905067, LOC124906189, LOC124906209, LOC124906343, LOC124907725, LOC124907890, LOC124909376, LOC127814295, LOC283038, LOC390846, LOC401703, LOC645967, LOC646870, LOC729732, LONP1, LOX, LOXL1, LOXL1-AS1, LOXL3, LPAR4, LPAR5, LPCAT4, LPGAT1, LPGAT1-AS1, LPP,
LRAT, LRCH3, LRIF1, LRIG2, LRP11, LRP1B, LRP5L, LRP6, LRP8, LRRC2, LRRC27, LRRC31, LRRC37A3, LRRC40, LRRC41, LRRC7, LRRC77P, LRRC8C-DT, LRRD1, LRRFIP2, LRRIQ3, LRRK2, LRRN1, LSM14B, LSM2,
LSM5, LSMEM1, LSP1, LSR, LTB, LTBP1, LTBP3, LTBP4, LUC7L, LUC7L2, LUC7L3, LXN, LY6G5B, LY6K, LY96, LYAR, LYLDT1, LYPD4, LYPD5, LYRM1, LYRM7, LYRM9, LYST, LZIC, LZTS2,
MACC1-AS1, MACC1-OT1, MACF1, MAD1L1, MAD2L1BP, MAGED2, MAGEE2, MAGI2, MAGI2-AS3, MAK16, MALAT1, MALRD1, MALSU1, MAMLD1, MAN1B1-DT, MAN2B1, MAN2C1, MANBA, MANEA, MAP2K3, MAP2K4, MAP2K5, MAP3K12, MAP3K13, MAP3K14,
MAP3K7CL, MAP4K1, MAP4K1-AS1, MAP4K4, MAP7D1, MAP7D3, MAPK1, MAPK14, MAPK3, MAPK4, MAPK7, MAPK8, MAPK8IP1, MAPK8IP3, MAPKBP1, MARCHF10, MARCHF2, MARCHF6, MARCHF7, MARCHF8, MARS1, MARVELD2, MAST2, MAST4, MAT2B,
MATK, MATN2, MATR3, MAZ, MB21D2, MBD1, MBD6, MBIP, MBL1P, MBLAC2, MBNL1, MBNL3, MBOAT1, MBOAT2, MBOAT7, MBP, MBTPS1, MCC, MCCC1, MCCC2, MCCD1, MCF2L, MCM3AP, MCM5, MCM7,
MCRIP1, MCRIP2, MCTP1, MCTP2, MDC1, MDH1, MDM2, MDM4, MDN1, MEA1, MECOM, MECP2, MED13L, MED15, MED23, MED25, MED26, MED30, MED7, MED8, MEF2A, MEG3, MEGF8, MEI1, MEIS1,
MEIS2, MEPCE, Metazoa_SRP, METTL1, METTL13, METTL17, METTL23, METTL26, METTL6, METTL9, MEX3A, MEX3B, MFAP2, MFAP4, MFF, MFFP3, MFGE8, MFSD1, MGAM, MGAT2, MGAT5B, MGME1, MHENCR, MIB2, MICA,
MICAL3, MICU3, MIDEAS, MIDEAS-AS1, MIEF1, MIF4GD, MIF4GD-DT, MINPP1, MIPEP, MIPOL1, MIR1205, MIR124-1HG, MIR1253, MIR1273C, MIR1277, MIR1321, MIR147A, MIR181A2HG, MIR1827, MIR185, MIR190B, MIR1915, MIR1915HG, MIR193BHG, MIR2116,
MIR22HG, MIR3115, MIR3119-1, MIR3123, MIR3130-2, MIR3135A, MIR3140, MIR3142HG, MIR3143, MIR3149, MIR3157, MIR3166, MIR325HG, MIR340, MIR34AHG, MIR3613, MIR3616, MIR3621, MIR381HG, MIR3925, MIR3978, MIR4300HG, MIR4303, MIR4322, MIR4463,
MIR4466, MIR4507, MIR4518, MIR4521, MIR4522, MIR4528, MIR4537, MIR4538, MIR4539, MIR4645, MIR4661, MIR4669, MIR4674, MIR4746, MIR488, MIR5009, MIR500B, MIR516B1, MIR5188, MIR519B, MIR526B, MIR548E, MIR554, MIR5692C2, MIR5695,
MIR6070, MIR6077, MIR615, MIR618, MIR6507, MIR664A, MIR6720, MIR6728, MIR6759, MIR6780A, MIR6826, MIR6860, MIR6881, MIR7-3, MIR7-3HG, MIR7153, MIR7161, MIR760, MIR7853, MIR8068, MIR941-1, MIRLET7A1HG, MIRLET7F1, MIRLET7F2, MIS12,
MIS18A, MLF2, MLH3, MLLT10, MMRN2, MMUT, MNAT1, MND1, MNDA, MOB3A, MOBP, MOK, MON2, MORF4L2, MORN5, MOSPD2, MOXD1, MPDZ, MPHOSPH10, MPP1, MPP2, MPP3, MRE11, MREG, MRM2,
MROH7, MROH8, MRPL17, MRPL20-AS1, MRPL3, MRPL34, MRPL36, MRPL38, MRPL4, MRPL44, MRPL46, MRPL48, MRPL54, MRPS14, MRPS16, MRPS23, MRPS27, MRPS30, MRPS31, MRPS6, MRPS7, MRTFA, MRTFA-AS1, MS4A4A, MS4A8,
MSANTD2-AS1, MSH3, MSRA, MSRB2, MST1, MST1R, MT-ND4, MT-ND4L, MT-RNR2, MT-TR, MTA2, MTARC1, MTARC2, MTCH1, MTCH2P2, MTCL2, MTCL3, MTCO1P52, MTCO2P20, MTCO3P12, MTCYBP32, MTCYBP42, MTF2, MTFR1L, MTFR2,
MTHFD1L, MTHFD2, MTHFS, MTLN, MTMR12, MTMR4, MTMR9, MTNAP1, MTND1P14, MTND1P25, MTND2P25, MTND2P27, MTND3P24, MTND4LP31, MTND4P6, MTND5P1, MTND5P11, MTND5P18, MTND6P2, MTRR, MTSS1, MTUS1, MVB12A, MVP, MXRA7,
MYADM, MYBBP1A, MYBPC1, MYCBP2, MYCL, MYD88, MYEOV, MYG1, MYL12-AS1, MYL12A, MYL12B, MYL6B-AS1, MYLIP, MYLK, MYO19, MYO1E, MYO1H, MYO5B, MYO9A, MYOM2, MYPOP, MYZAP, MZT2B, N4BP1, NAA16
